pre-B-lymphocyte
Homo sapiens, TISSUES (Jensen lab), knowledge channel; confidence from 1 to 5

Identifier: BTO:0001133
Parent terms: is a pro-B-lymphocyte
Aspect: BrendaTissueOBO

Genes annotated directly: confidence 4, UniProtKB-RC (8):
CFL1, CHST15, E2F3, EPB41L2, GTF2H2, NAIP, RO60, SDCBP
